Organism: Homo sapiens
Source: Harmonizome dataset HuBMAP ASCT+B Annotations
Set type: cell type
Association: gene-cell type associations from curated genetic association studies
Measurement: association by various assays and literature curation

Genes (8):
- CCR4 (C-C motif chemokine receptor 4)
- CD3D (CD3 delta subunit of T-cell receptor complex)
- CD4 (CD4 molecule)
- CD8A (CD8 subunit alpha)
- CXCR3 (C-X-C motif chemokine receptor 3)
- ID2 (inhibitor of DNA binding 2)
- IL7R (interleukin 7 receptor)
- PTGDR2 (prostaglandin D2 receptor 2)

Gene set: Lymph node_CT1_Th2 cell
Link: http://purl.obolibrary.org/obo/CL_0000546
